Transcription factor: LYL1 (LYL1 basic helix-loop-helix family member)
Organism: Homo sapiens
Source: TFLink, small- and large-scale evidence (part 1 of 3)

Targets (9430):
PGBD2, RPL27A, ZBTB46, SCML2, ASAP1, HEBP2, SLC67A1, LBR, APELA, MPP3, ERI2, EOLA2, MIS12, GMDS, BTF3L4, ARHGAP31, IKBIP, RMP64, PLCB2, ITGA4, RALBP1, ACAP2, PIGB, CREBL2, GLI1,
YKT6, HLX, ARL2, ZNRF1, UBXN1, PRPF3, CTNND1, EXOSC3, ZFX, UCKL1, FERMT3, APC, CLTA, CLIC1, MDFIC, NCMAP, PTP4A2, ATG10, WIPF1, ZDHHC17, ADAP1, PER1, GSTP1, ANKRD17, CCDC40,
S100A9, ARF5, SNRPB2, TRAFD1, ABCF1, FBXO21, CTSG, NBPF15, APBB1IP, TFAM, ZNF655, ZC4H2, ZKSCAN8, C9orf85, SPATA4, SLC31A1, KMT2B, DMAC2, PRDX6, ECT2, NAA80, STAG1, FSAF1, OMA1, GPR146,
SUPT16H, KCNK1, GPD1L, KIF16B, F2RL3, CIZ1, TNFSF13B, FCGR2A, OTUD7B, TUBE1, WDR53, HEPH, DAP, DYNLT2, GRIFIN, AGPAT3, NDUFV3, H2AX, DDX31, COL13A1, ITFG2, CCDC124, HINT3, IDS, URB2,
CCL24, RANBP2, TIGD1, DIAPH2, ARHGAP17, MBTPS1, ZNF70, NISCH, NMU, FFAR4, ADCY7, ODAD3, DPH1, ATP8B2, CATSPER1, MYO1A, VTI1B, TMEM223, CAGE1, SINHCAF, POR, TARS2, EBAG9, SRPRA, CNST,
MORN2, SLC39A13, NAP1L4, HMGB1, NCOA3, DRG1, FYRD1, KRTAP10-8, COL19A1, THAP5, STX18, ACVR2A, GPATCH2L, RPL7L1, TCAF1, GTF2E2, IFRD2, FPR1, CCDC57, EIF3H, CTDSPL2, PEX1, YDJC, RNF5, UPF3A,
KLRG2, ARMC8, CP, CTSC, GPBP1, NDUFB10, FHIP2A, FXN, ITGAX, DNAJC11, BTN1A1, MELTF, CD3D, USP50, LTBR, KLF14, ANXA6, PLA2G2C, RAB31, IDI1, TOPORS, NME6, LIPT1, STON1, PIK3CG,
PCNP, SCAMP5, ADGRG6, CTSD, NDUFA11, MEF2C, ASIC3, FAM220A, CD33, PPWD1, NUBPL, SELENOK, BLVRA, LZTS3, SRRM5, LRRC45, TCF12, HRAS, ARHGAP9, VKORC1L1, SARM1, DPP3, CCDC167, RCN2, FBXW2,
FYCO1, ZNF524, KIF18A, EPHA5, KLHL42, SELENON, C2orf42, SLC25A12, SPRY4, STYXL2, KIF14, CRIP1, SPPL3, TRBV4-1, FHL1, TREH, DST, NUP214, KIF17, EHF, APOBEC3C, ERCC6L2, CSDE1, CAMKMT, FGD5,
MTRR, RALGAPA1, ARHGEF7, HAAO, STAU2, EHBP1, HDGFL2, RBM20, FAM219B, TESMIN, PRDX3, PAQR5, MED23, EDAR, CYP2F1, PLGRKT, IFT20, GBA2, LRRC74B, ESRRA, ZNF671, TRIB1, MAPK12, TAF12, GSTA4,
HAUS2, GPC5, SLAIN1, KLHL2, REXO5, PRDX2, TUBB8, SLC22A5, ATIC, ZNF230, FANCA, IL2RB, TTC22, GSK3A, RASSF4, APTX, EFHC2, KIF26B, CCNG2, SMYD2, KIF11, TBL1X, TBL3, TRBV13, STBD1,
IGFBP7, STAP1, HPN, LDAH, FAM174C, DNAJB11, ACADSB, NMB, FAM161B, GPT2, DENND4C, BRK1, FAM222A, PKN2, LPCAT3, NEDD9, EIF4G3, AKAP13, STK31, FAM120B, CLUL1, ZNF638, GCNT2, PAQR8, TAS2R1,
IL21R, ZNF175, SNRPA, OGG1, NTAQ1, CLIC3, ARMH4, WNT1, PARS2, ARL2BP, C2orf72, INTS3, UBTF, MTERF1, STPG4, VPS25, SYNGAP1, NR2C2, ELN, SPSB3, CISD2, TMEM62, SH3GLB2, IFT74, PIGP,
ATP10B, DHCR24, MLYCD, NUP88, CRTC3, PDCD2, F8, NFIB, FASTKD3, RPL31, ZBTB11, ARL8B, TMEM106C, ZNF841, ZBTB9, MGAT5, UBE2V1, RRP15, DNAAF3, ILK, IGLV1-51, TAF10, BBS12, PTPN21, FNTB,
GRHL2, EPM2A, SOCS6, LETMD1, ZDHHC4, TTL, SMPD4, ORC5, FAR2, PEX14, XDH, SPPL2B, TMUB1, SHF, CCAR2, CRIM1, DOK2, PDE6D, PAK1IP1, ESRP1, CR2, CFLAR, RNF216, PDE4B, POLR2C,
ACTN3, IPO4, TCHP, TMEM14A, APOBEC3D, PHC3, TBX21, RNF152, STRN3, PREPL, CEP68, MPV17, ZDHHC5, ZNHIT6, HDAC1, GOT2, SDHAF4, RBM25, ZNF561, DCAKD, TYW3, UBQLN4, HNMT, LRBA, SPDYC,
RHOA, MTPN, PACS2, MEI1, AQP11, NOTCH1, ASB13, SFXN2, PPT1, TMEM52, ZNF695, FNBP1, ALG9, ITGB5, C5orf34, MPO, PTDSS2, CRYL1, PLPBP, SIAH1, CD4, M6PR, C11orf97, WDR1, NIPA2,
EML2, ATF4, PDIK1L, VPS26A, CPAMD8, MARCHF3, OXSM, DPY19L3, TBC1D5, CAPZA2, ARFIP1, GJC3, KRCC1, NTSR1, RNASEH2A, PSMC6, COG2, GLTP, SLCO4A1, MYO5C, SYNE2, ZDHHC20, PRICKLE1, C6orf118, CD300LB,
PARG, ADAP2, GSG1, SNX11, LRRC27, TOB2, TDP2, IBTK, ADORA2A, EOGT, MANEAL, AP5S1, EPB41, MPZL1, SPRING, WDR35, GTF2H1, ABHD17A, CYP4F3, ENDOV, USP42, RGL2, CLIC4, KDM8, TMCO4,
HIGD1A, PGPEP1, NME7, IL3RA, G2E3, PRKD2, NRBP1, INO80B, CEP128, TMA7, PI16, CHPF, ARF4, MYO19, SNRNP35, LRIG3, ERCC5, RASL11B, MALSU1, MAPK14, STRN, MTHFS, DNAJC18, ATF3, ETV4,
CDCA2, RAP1GAP2, TRIM14, KLF7, TBCE, MTCH1, TRIM26, PSMD9, IL6, AK6, CILK1, PEX11A, RAB6B, SFXN1, TMOD3, SETDB2, EGR1, AP2A2, CASP2, SNRNP25, SMIM14, GDNF, IGHMBP2, RBM15B, PFN4,
CLASP1, ZNF484, NUP188, RASGEF1B, SLC16A13, MED14, CIAO2B, AGPAT1, SLC35F5, ACBD5, LRRC28, PML, ASIC1, NUDCD1, HK1, CACNA1D, MROH8, ZNF221, GPN3, SBNO1, ALDH1A2, SYT6, MCM5, BLM, MAK,
XPNPEP3, RAB4B, PIP4K2A, DNAJC3, TMEM70, CA2, JAZF1, CLN3, RFX2, MRPL33, SRPK2, ODAD2, RASSF3, TMEM38B, ANG, GUSB, ARID2, BANK1, SEC11C, ZC3H3, IRF8, SCO1, MATCAP2, PANK3, XRCC6,
RAB27B, GDI1, ZSWIM9, C19orf81, STIM2, PCED1B, PLEKHO2, CCT5, ARNT, ZNF786, SURF6, FUBP1, CBX5, AIFM1, DNAJC7, PHF7, DENND2B, ANXA10, MRPS22, PLAT, F12, A2M, GNPNAT1, ZNF732, PSTPIP1,
ASB10, SBNO2, AVL9, GDF15, PPM1K, PHACTR1, EXOSC2, ZMAT5, ODC1, ARIH1, PTK7, ASAH1, NUP43, PSMD13, ERAS, SH2D3C, ALAS1, PAM, WDR76, HSPA8, CCDC136, PBX3, SLCO4C1, ATP8B3, C6orf52,
MIX23, NSL1, IRF3, LCE3A, YTHDC1, PNKD, EPDR1, PRICKLE4, GLA, DLEU7, GPR141, PRMT1, FGF18, ZFP91, OSBPL5, RAB18, ANKRD33B, CCDC66, SLC30A10, CIMAP1B, IQCF3, TEN1, ETFRF1, RGS3, ZNF12,
GRIPAP1, TRAF6, PLEC, NT5DC4, ZNF383, ADGRA1, ADAMTS17, PREB, C11orf68, ATG4C, TRAV12-3, TCP11L2, MBTD1, NPAT, DGKD, SOD2, STK24, EP400P1, MPV17L2, MAPKAPK3, TTLL5, MEX3B, PRCD, SACK1G, ZNF177,
COX6B1, LRWD1, PPFIBP2, SLC35A3, MEAK7, SIKE1, NR1H3, SDF4, STEAP2, TSSK3, SLC17A9, RPL26, NOP56, ERMN, EMC4, CDC37L1, PRKCA, TASOR2, PYGL, N4BP2L1, SH3GL1, NUP54, NQO1, BCDIN3D, SAV1,
CNOT12, ADGRF3, UBN2, FCN1, HYDIN, NR2C1, RMI1, ST3GAL6, IGSF11, BTBD19, SYNGR1, KCNJ2, MBLAC1, EIF2A, SNRK, C1orf52, RPL36AL, MYLK4, PCBP4, HACE1, NUP153, TEX30, SNX12, TAF6L, SNTG2,
WNT5B, CCL5, PPP2R5A, CDYL, WDR43, HYLS1, GRPEL1, SHH, YWHAB, PCBD1, ZNF536, RABGGTB, FDPS, DAZAP1, FBXO48, ACOT7, CEP120, WDR83, PIGK, DNAJC25-GNG10, TANC1, MALL, C11orf21, EIF4A2, TGFBRAP1,
SFRP4, FGD6, FBP1, SECISBP2, HSPA1B, CYGB, CAV2, C12orf42, SIK2, PPP6C, NLRC3, COPZ1, C11orf96, ZNF395, ADAM32, ACHE, KCNH4, YWHAE, PHACTR4, CD164, SCARA3, SF3B6, ABCB7, CHCHD2, EXTL1,
RAF1, GDPD4, MAP2K5, ING2, MOK, MOCS2, ADAM15, NIPSNAP1, JRK, CALU, PISD, CLEC12A, TTF2, ZNF185, IQCB1, TMTC3, MMS22L, CD320, COPS3, CTSZ, NPC1, NDRG4, SNRPA1, CAPNS1, MBD2,
RESF1, PARP6, RBM5, PCTP, VASP, PXYLP1, EBF4, ST3GAL4, PSD, ZWILCH, PIGT, PDLIM1, USP25, DEPDC7, EVA1C, P4HA2, CSTF1, DCDC2, P2RY6, TGIF2, NMNAT3, GPX2, MMP2, CFAP221, RACGAP1,
SLC37A2, CCDC159, C1orf74, CDKN2A, MT-ND1, UTP4, PACS1, FBXW11, DHTKD1, WWTR1, SLX9, ADAMTS6, PLPPR2, TIMP3, STAM2, GALNT2, DGKA, ZNF195, CFAP410, ST7L, RO60, DNAJB9, WSB2, PRC1, CST7,
IMMT, DAAM1, TBX15, SUB1, PIGF, RGS14, PCYT2, UBL5, AFAP1L2, PITPNM1, NHLRC3, C5orf22, SMARCC2, RPL22, ZSCAN20, FRS2, PHAF1, IL10RA, BAG5, NAA25, SLTM, LPP, KYAT1, CUL7, IFT52,
METTL13, BDP1, MICALL2, GLG1, ZKSCAN2, SLC7A1, SAMM50, COQ6, TMEM216, NFKBID, ATP6V1C1, NUB1, MIR9-1HG, METTL26, CKAP2, TRAPPC10, POT1, RBM48, PIAS4, FLOT2, EIF4E, CELF1, DCUN1D4, ABCG1, TBCD,
AP5M1, MAK16, LRRC17, MYO7B, PRPF38B, KCNH2, DNAH7, TYW2, SRSF6, KCNS3, NME2, MICAL3, CHMP2B, MFAP2, RPLP1, STAT3, SLA, UBXN2A, SYN3, GPR137C, HECTD3, EPN3, FBXL19, ERCC4, CPNE8,
DNAJB2, COX17, NUP98, SNRNP200, ZNF879, TUBGCP6, CC2D1A, SYP, SIAH2, CYFIP2, RAB8B, RPS8, ACTG1, P2RY8, NUFIP1, MCCC2, MARK3, CNGB3, ZNF397, TNFRSF1A, MTRNR2L12, SLC26A4, CHCHD5, CBARP, OARD1,
TMEM182, PIDD1, SLC38A9, SDS, CIAO2A, PRIM1, DUSP23, FCHSD1, UBE2M, DAB1, DHRS1, ARFGAP1, SYCP2, ZP3, KAT6B, CCDC28A-AS1, AIRIM, KMT5C, KLRG1, SCN4B, EPOR, RREB1, ARID3B, HAPLN2, IGHV4-39,
SLC25A11, MYO1D, MRNIP, TMEM14C, RNASET2, STEAP3, FNDC3B, USP43, TIMM17B, ADRA2A, KRTAP5-5, RPL9, SUCO, SNF8, SKIC2, NDUFA6, FAXDC2, IVNS1ABP, MARCHF7, UACA, CORO1B, SUCLG2, ZNRF3, TP53BP2, TRERF1,
SOHLH2, TSPAN19, CMC2, RAB33B, PMS1, ERLEC1, PTGFRN, B4GALT2, TMEM263, EPG5, ADPRM, NRXN1, IGFBP3, SPAG1, NXPH2, DENND1C, PRSS2, EDEM1, MEFV, BLTP3B, PAN2, PSMA6, TNFSF9, PLBD1, SLC22A23,
AGBL5, NICN1, MAP3K9, PPT2, IGBP1, CCDC85A, H2AC11, ZMAT2, HPS3, PLCB1, SEC23IP, TMBIM1, STARD6, CLUH, ATG14, MISFA, EPB41L5, KPNA5, RPP38, ARID4A, THEM6, CARMIL2, PRKACA, STK11IP, ADAMTS4,
HNRNPDL, TNFSF11, CUTC, EGLN2, SAYSD1, GUCY2D, RCN1, TMEM69, SMAD9, PDE11A, CCL3, PAPSS1, TRBV16, PTPN22, DENND1B, CEACAM1, GLB1, ETNK2, ERAL1, HUS1, KMT2C, C14orf119, RRP9, UBAC2, LYSET,
FITM2, ZFYVE27, EPS8, SERTAD2, NAPA, PIK3CB, SLC38A6, C1QA, EIF4G1, ITIH4, ARL5A, TPM4, PREP, ANTXR1, SULT1B1, TCF3, HNRNPA2B1, ITIH1, LAT, KPNA6, TBP, CTSB, TFPI, MASTL, DOK4,
MRPL43, CALR, CYREN, DNAAF10, CCDC175, ARTN, PPFIA3, KCNE4, REEP2, CD300A, TLE4, FCMR, NEU1, IFI6, RBM45, TATDN2, MT2A, GPER1, MAZ, DAND5, ZSWIM3, MRPL38, SVOP, ZCCHC4, PTK2B,
MIGA2, TSEN54, SDCBP, OSBPL7, PGBD1, PTRHD1, FHL2, GSTO2, DPM2, MCM3, DPH2, ASB6, PTGDR, UFD1, CWC22, PPIG, PSMB9, NOP58, ALG2, OR5P3, SMAP1, PGAP2, PARN, PRXL2A, ITSN2,
DRC12, SUGP1, DENND4A, NUDCD3, CDK17, SUPT5H, GINM1, VAC14, ARSG, ENTREP2, LYL1, NMT1, TENM3, ZNF550, BCCIP, SCYL1, MTARC2, TIRAP, AKAP1, OS9, IL31RA, FBXL13, SPMAP2L, HGSNAT, ICE2,
KLLN, PIAS2, ABHD17C, UBTD2, RPS3A, TAFA4, SMAD3, ZSCAN5A, INKA2, CAB39, LMNB1, LRFN4, BBIP1, HIP1R, C1QTNF6, SIPA1, POLR1D, ZNF184, AMPD3, CHLSN, SLC44A3, TMEM161B, CDCA7L, HDAC7, RAB3GAP2,
VCP, RAPGEF4, IFI44L, ZNF624, HNRNPUL2-BSCL2, POLD1, RAD9B, RUBCN, GPNMB, LILRA1, ALAD, FASTKD4, PPHLN1, PSMB7, GAB1, CBX3, MOB3B, E2F1, FAM8A1, GCSAM, SFT2D3, RASA1, NEUROG2, TOP3A, RIOX1,
RIN1, DIPK1A, SPOCK2, TAGAP, GON7, RNFT1, SIRT3, RYK, LRTOMT, TM9SF2, LHPP, MYL12A, MLXIPL, PPTC7, PDE8A, CRACR2B, BMP8A, PWWP3A, HMGCS1, EYA2, NAA38, PBRM1, IPPK, CEACAM7, SMIM19,
MYD88, FAM131C, RHNO1, PRDM8, AKIRIN2, DIXDC1, SNUPN, ZNF275, CRIPAK, MAF, GGCT, GNAL, VWA5A, DTD1, UCK2, AP3S2, MS4A5, SHANK2, CHI3L1, SLC39A7, DUSP3, CPNE5, CCT2, DNAJC8, NMNAT1,
PYGO2, SLC50A1, SEPTIN4, OCEL1, TMEM143, CD160, DOCK9, ZNRD2, DNAH12, UBXN7, KALRN, CFAP298, BCL6, THBD, SLC39A3, GAL3ST1, TSTD2, NCAPG2, ARHGEF9, AKR1E2, CHST10, OR56A5, NUP133, CYTH4, CS,
MANF, TMEM87B, EEF1G, TMEM50B, PEPD, EDIL3, ARID5B, DCDC2B, IVD, CCDC142, EMC9, JAGN1, GRK3, ZPBP2, KANK2, AHCY, MYO1G, PRDM2, AMD1, TANC2, ESAM, TNPO3, ZSCAN31, LARP4B, LILRB1,
KDM6B, HTT, SERPINI1, MUL1, TF, TRAJ22, TATDN3, CLEC4E, CBX6, SRFBP1, LYNX1, TRAJ17, CREB3L4, RPRD1A, UIMC1, ZNF514, EIF3D, SKA1, MSL1, RNF125, MLEC, IRF2, STK17A, ERLN, TMEM272,
PSMB10, GMFB, ZBED1, NDUFC1, STIL, KRTAP19-3, GPX1, TRIM71, SKIL, TOP6BL, PGM2, NR6A1, ECE1, LRFN3, SACK1F, ODF2, PRRT1, ZWINT, HMHB1, EVPL, ZNF180, OSGIN2, YTHDF3, CYP27B1, ARHGEF17,
SRSF9, HOOK2, CCNC, SMARCA2, STYK1, GLI3, RUFY2, TRPC4AP, MEGF9, SDC1, WDR87, MAPK11, FILIP1L, TPRKB, PRKAA1, GCSAML, MKKS, MOCS3, PEX16, ATXN7L1, ARMCX5, MOCOS, SF3B2, PDE4D, GNAS,
EMP3, CPNE1, MRPS25, KCNH8, HPS4, MT-ND5, CRABP2, MTMR4, ZNF160, DNTTIP2, ARPC2, TMEM235, STXBP5, PNPLA3, SUN2, SLC12A7, ICA1L, RTN4R, STARD3, BROX, ATM, UBFD1, WBP2, ANKRD49, SLC30A5,
EIF4E2, FOXP4, KRIT1, ARMC3, IFI30, CELF2, PRR29, DEFB119, TULP3, MIPEP, MTCP1, TTC1, SART1, MGAT2, ST13, GUCD1, ENDOU, WDR54, TM2D3, CITED2, MTOR, MRPL54, MT-CO1, IFITM1, PPP2R1A,
ROGDI, SPTBN1, GAN, EFHB, OAZ3, FEV, DPH6, PEDS1, SAMD4B, TMEM127, TRABD, RPS27, GNG2, ARF1, ORMDL3, SLIRP-OT1, ERGIC1, DCTN1, ATP1B3, ATP5MC2, CEMIP, PPP4R1, SPG21, GSKIP, SPAG8,
TSNAXIP1, CUL4A, L3MBTL2, ELAPOR2, TMEM145, LILRA5, GIMAP5, ESRRB, CDC20, VPS28, ZMYM5, CARMIL1, ZNF511-PRAP1, EPPK1, ULK3, HES1, FOLR2, H2BC11, DNAH10OS, RNF225, PALD1, MCOLN2, SEMA5A, HSD17B4, C12orf57,
GSTK1, CEPT1, MBLAC2, MRPL2, PLEKHG5, PPM1F, SLC35F3, PCDHB8, MT-ATP6, KRABD3, RBMS1, ZNF609, KRT17, ITPR1, TRIM40, CERS2, AGXT2, PRPF4, MYO18B, NKD1, DDX1, ZNF302, DHX15, RCHY1, PPFIA1,
ARMC7, EEA1, SEL1L3, MYO5A, CCDC134, PJA1, FEM1A, SLC25A28, BNIP3, MFF, ZNF474, MACO1, SAR1A, EPM2AIP1, NCR1, ARL6IP5, SERPINB4, ADAMTS12, SOWAHA, PPP4R3B, CNGA4, SRCAP, STX7, HECTD1, PLK4,
EIF5A2, MRPL16, SAP30L, PRPF31, GNL2, ANKMY2, COL7A1, ADCK2, CALCB, DLGAP2, WDFY4, FIGNL1, MRFAP1L1, REEP5, GSS, DAD1, GP5, SCLY, TMEM250, TMEM205, BACE1, EYA3, SRD5A1, TCTN1, GRIP1,
ZC3H13, ST20, GAR1, CDC16, PAN3, CTTN, FADS6, NDFIP2, USP36, BTD, MEGF10, HSPE1-MOB4, PRR19, PCOLCE, ATP2C1, MFSD2A, HMGN4, ZXDC, ERI1, CHRNA5, ESD, ZNF17, PHC2, MEX3A, EXOSC8,
MNT, NT5C2, MRPS33, AHCYL1, GARS1, CTNNAL1, ATP6V0D1, TBC1D10C, C18orf32, CHKB-CPT1B, IFITM3, TOPBP1, NINJ2, PSMD4, LSR, TTLL10, JOSD1, WDR20, TNNI3K, PGD, GDPD5, KANSL1L, IRF6, DPY19L4, MAP3K8,
FDFT1, LEPROTL1, SYT7, SPTAN1, OXNAD1, NUDT5, SSBP1, COG6, GPALPP1, TMEM39B, CACNA1H, B9D1, UTP15, TBC1D7, PPARGC1A, EXOSC9, YWHAH, ZNF394, ECSCR, H2AJ, PPM1D, RTL5, WDR45B, TRAV41, SAFB,
C15orf40, KCNK5, ACSL3, DGLUCY, LAMP1, NFATC4, LGALS12, CLDND2, DROSHA, TNIP1, TUBB4B, RMDN1, PDZD2, RNPS1, SEMA5B, FBXO8, AJUBA, CCN3, SCNM1, MKRN3, MTG2, SMAD5, LMTK2, NUP37, RERE,
ANKRD6, CTBP2, RAB7A, VSIG10, BGLAP, APPL2, CLU, MAP3K1, ABRAXAS1, CPSF4, ACTN1, SSH3, ALKBH4, CLEC4A, FBXL3, LYSMD1, DHRS4, ACVR1, SCRIB, LARP7, ERRFI1, SHLD1, MAML3, ADAMTS1, TSPOAP1,
PPP1R11, PITX2, SUMO1, DDX47, FST, CECR2, TRAF4, CYP20A1, ELMOD1, SLCO3A1, SPATS2L, PTMA, HMGXB4, TADA3, NEMP2, UGCG, PKN1, SDC3, ZNF576, CEP95, UST, DKK1, GPR137, CLEC10A, RPS6KA2,
ANTKMT, RIC1, CKS1B, RAB44, SLC1A4, SCNN1A, SCAF1, WDCP, MANSC1, NIPBL, SLC7A6, SNAPC5, MIDN, ZEB2, EEIG2, CHPT1, RAD51C, RBL2, APRT, HSPA4, MSH6, EIF3M, GCC1, EPN1, GRHL1,
MEX3C, TOM1L1, ZNF672, COX16, HAX1, GOLGA4, ZNF446, DOK3, SLC1A5, SIN3A, SSR3, FLI1, COMMD1, CDK7, RIGI, POLR2M, MFSD8, SYT17, POFUT4, THTPA, PTX3, VRK3, NARS1, TMEM167B, CDK2AP1,
RRAGD, HLA-DPB1, L3MBTL1, COLGALT1, CCDC80, PTP4A1, POLRMT, ELAPOR1, GABARAP, RHOT2, STAT6, PAQR4, AAR2, ZAN, KCNIP1, TSGA10, BBS9, ZNF41, TYROBP, CDH26, TP53I11, PDE12, ORAI2, PAXBP1, DUSP22,
MSX2, SUPT20H, RNF227, ADAMTS9, MYOM2, ERVFRD-1, KIN, IST1, IGLV7-46, TRIP13, PDXDC1, UNC93B1, LARP1B, IGKV1D-43, ACOX3, TBC1D19, ATP6V1B2, NSUN4, MRE11, KANSL3, ELL, EFCAB7, ENY2, RBCK1, GRAP2,
CDCA5, RRM2, COBLL1, BATF, CAMK2N2, MIB1, HAVCR2, SLC2A1, LGALS8, NPC2, CHSY3, TBC1D15, EIF4ENIF1, MMP8, OPHN1, ID3, FJX1, COL24A1, AKAP7, VPS13C, KRT1, NDUFB1, DDX55, PDE1A, TIMM8B,
TRAV8-1, SSC5D, GTSF1, PHLDB1, ESRRG, DYRK4, TICRR, MBOAT7, MND1, MOSPD3, FANCC, ZNF546, ZNF268, ITGAV, SNX33, TNIK, CRBN, CHORDC1, NDUFA2, ARMCX1, PPAT, BLTP1, CHURC1-FNTB, RAD21, IL23R,
MNAT1, ENC1, ZHX1, OTULIN, ZFYVE16, CENPU, CALCOCO2, MDH2, CKLF, SPRED2, SLC16A7, KITLG, CCNJ, PXMP4, ARIH2, PIP4P2, SERINC2, ZBED4, TIMM10B, MINDY1, JPT2, YME1L1, S100PBP, BLOC1S4, ZNF23,
SPESP1, SPACA6, RSRC2, HEXIM1, RBM34, RNASEH2C, OIP5, MED27, INS, IL23A, CDC6, CLSTN3, ATAD3A, PURB, LSM3, MYO1E, ING5, UTS2B, RNF214, SNX25, TENT5A, TOR4A, TLR9, B4GALT6, RHBDF2,
TMEM177, CTNS, XK, SAA1, TIAL1, USP40, PCED1A, ITGAM, ZNF410, SYT15, DBNL, MYCBPAP, FBXO28, TCEA1, ATAD3B, API5, XRRA1, ZNF337, ZNF48, TSEN34, ZW10, SYTL2, ZNF774, BMPER, TMEM78,
SLC25A37, HLA-DMA, TAFA2, TMEM105, DNAI4, TES, CORO7, ANKRD33, TTPA, MMAB, BNIP2, TRIM37, UBXN8, ZHX3, FAM234A, BAALC, GALNT10, PAPOLA, RAPGEF6, ZBTB7C, CCDC97, PAK6, SLC61A1, LRGUK, EXOC1,
GLRX2, FAM107B, MLH3, LRRK2, IKZF5, OR10J1, NHLRC4, CATSPERQ, OSCAR, AHCTF1, TIPE1, PLXNA2, SLC35E3, TCF25, SLPI, PDP1, IL16, MBD1, SLC15A3, PTPRE, ETV1, ZNF570, NCKAP1L, MAPK6, MACIR,
DOK1, TUBA1C, NRIP1, PARVB, EEF1A1, NFKBIZ, UBE2C, COMMD7, IL18, SRPRB, GNS, RAI1, TG, LMNA, UBE2L5, DAG1, C20orf141, GTF3C4, ATP5MK, MED28, DEAF1, MAD1L1, FBXO22, CNTLN, FKBP15,
THSD1, GEMIN8, SEC31A, PGP, TRAF3IP3, DGKG, RASGRP4, FPR2, MARK2, CEP290, CDC42EP3, DESI1, ZNF678, LSM14B, RAB10, TBR1, PPIF, ZNF518A, PLVAP, PTHLH, ROR2, VSIG8, NWD1, SLC1A3, MCM2,
TAB2, DUSP2, CALB1, ZNF333, RAB3D, RPS4X, SERPINA5, AVEN, SCAMP1, LRATD2, ZMYND11, NIT1, MCMBP, NOD1, ANKS6, SURF4, NIBAN3, PA2G4, ZSCAN9, POP1, EXD1, MYO7A, DNMT3A, MYLK, WWP2,
DLEC1, C12orf76, KIAA0930, KLHDC4, AUTS2, MAFA, SEC24D, KDM7A, CD55, IFFO2, HEYL, PAX8, SAMD4A, EML6, ERMARD, COX10, MLC1, MAP1S, CHRNB4, ATRAID, SRRM3, MTF2, PARP4, TRDJ1, RNF144B,
MAN1C1, RIOK3, SLC39A14, MRPS10, MFNG, TAPBPL, BCL2L13, CWC27, FSBP, NOTCH4, MUTYH, CHD3, CPSF4L, LRP6, APC2, RGS10, TCP11L1, BCL2L1, FUBP3, SLC27A2, NDUFS1, SEL1L2, PCNT, RPS10, STAMBPL1,
SIGMAR1, ADD3, ZCCHC24, FAM161A, FGG, KDM2A, TAOK3, IREB2, ERLIN2, B2M, TMEM236, IL4I1, EID1, TNFRSF10D, LOC100505841, NGFR, CCNK, BBLN, TDP1, POM121, KLHDC10, SHOX2, THRAP3, RAP1GAP, ASB2,
ARRB1, ABLIM2, ATE1, PPP2R2B, ZNF326, CX3CR1, NLE1, FZR1, SRGN, RPL12, FBXO3, SPEF2, RMDN2, PNPT1, B3GNT6, TUBGCP5, AKR1B1, SHROOM2, TBC1D16, PLEKHG4B, LOXL2, SIGIRR, MCRIP2, HDHD3, BCL6B,
MEST, TYW1, FAM3C, ATAD1, CENPK, ANKRD26, NCAM2, SYS1-DBNDD2, BCL3, LIX1L, USP34, HNRNPH1, LYVE1, LYPD8, B3GAT3, CD244, CENPC, IL1R1, PLK5, DPF3, PMF1, CCNA2, PPP2R1B, IFNAR2, KRI1,
PSME3IP1, CSGALNACT1, BLOC1S2, PACSIN1, CDC20B, SH3KBP1, ADGRB2, CYRIB, CPVL, PRAM1, SAFB2, CEP20, C19orf38, NUBP2, CACNB2, RPS6KA5, TMEM138, SH3BGRL3, PLAC8, ZNF616, STT3B, IL32, TEX22, DHDDS, IGLL1,
TCF7L2, ENPP3, CTCF, NCOA1, SLC14A2, GPD2, MLLT3, YBEY, EXOC3, MRPL44, SENP1, SBF2, TRIB3, ALKBH8, BTRC, GNL3, KRTAP12-1, TXNIP, WNT5A, RPL11, TNFRSF10B, TAF1B, TMEM185B, VEZT, H2BC4,
IKZF3, NDUFC2, CTTNBP2, CEP83, UQCRB, C5AR2, APLP2, MAEA, PLAA, PDXK, ZBTB18, POP5, CGB7, SRRM1, SPAG5, USP24, OSTC, ATXN7, TEAD3, SEC61A1, ITGAL, PPIE, EYA1, IFTAP, PDGFA,
DCTD, PGLS, GLT8D1, SLC47A1, MAP3K5, CELSR1, UBE2T, SFXN4, SASH1, MKLN1, TRIAP1, ABHD15, GSDMA, CLHC1, OAS1, SNAI1, LRRC23, CLPX, SURF2, COMMD3, RBM6, THOC1, ADAT3, CIART, C9orf72,
PLPPR3, ILKAP, WNK2, PSMD12, GORASP2, SPATS1, DLAT, PAPOLG, CANX, PHACTR2, KRT79, TSPAN10, PRR5, TMED1, VAMP4, MRPS5, KMT5B, TTC39A, SLC66A2, RGS9, SAXO2, ASF1A, ZFP90, CBL, TXNDC12,
ANAPC10, RXRA, VPS13A, TRAF2, PPP6R3, SLC29A2, SGTA, CHAT, RASA2, HAUS4, NEU3, FGD2, ZNF8, AHRR, CXCL1, AUNIP, CNP, NADK, APBA1, REPS2, CATSPERG, FBXO31, NKAPD1, ATP8B1, RSAD2,
CNGA3, LMO4, RAB4A, IL6R, CFAP210, WDR48, BMP4, ISCA1, ATP2B4, FBRSL1, ZDHHC2, PSMD7, LILRB4, NDC1, WIPI1, ACOT11, AKR1C3, DDIAS, ZNF888, SPIN4, NEO1, ZMYM6, QTRT2, NFIC, CYCS,
VMAC, VARS2, LEPR, IL1RN, LRPPRC, ATP6AP1, ZNF799, ENPP2, PHB1, LHFPL2, ALDH4A1, KDM5C, BARD1, PTTG1, LDHD, SSBP3, ZNF138, ATR, ATP5F1C, TRMT112, CDC14A, GDF7, TNRC18, TMEM92, RASGEF1C,
PADI2, ABHD14A-ACY1, PTP4A3, RBM27, PAX5, FRMPD2, MORF4L2, VPS37B, SH3RF2, RAP2B, ACSM3, RPS23, USP16, CDH3, ZC3H10, SRSF11, FBXL4, MRPS30, IL15RA, SESTD1, GMPS, POM121L2, MRPL58, EMC1, CORO2A,
CCDC33, TNFRSF19, GIGYF2, ARK2N, ALDH16A1, BBC3, SUPT4H1, AUP1, EIF3L, CEP250, CCRL2, SACK1A, CALCRL, UAP1, MAPRE2, RHBDF1, CD79B, DHRS13, CCM2, WBP4, PARP15, SHROOM3, RNF168, SV2C, SEMA4C,
VMP1, PLEKHM3, HSCB, SNRPD3, MTRES1, ALX1, ADM5, NUCB2, PEAK1, ZNF746, WRAP53, CHPF2, PANX1, SLC2A9, GTF3C6, DLX1, NOBOX, TREM1, PRR14, TTK, FOCAD, INHBE, CBR4, TUT7, MTX2,
FA2H, SIGLEC10, MAD2L1, BARHL2, AMPD2, PRR18, MDGA1, CCDC88C, PPP1R1C, TRMT11, SMTN, THG1L, EMP1, TRPC1, LRRC58, INPP5B, ZCCHC7, PCCA, MGST1, C1GALT1C1, TSHZ3, SIGLEC8, PTPN4, TLN2, SUMF2,
TATDN1, PCDHGC3, NOTCH2, KCNC4, RBM33, DHRS3, KRT7, RNF175, DYNLL1, TMTC1, SCUBE2, RPS10-NUDT3, ELAC1, PDCD11, HEY2, MCAT, PGAM5, RIMOC1, GALNT6, TMEM209, LRP3, ELOA, CKS2, JAM3, ACTR3C,
B3GAT1, STOML1, YAE1, FUT6, BCL11A, PPM1L, CYP2B6, TAF15, SUCLG1, TMPRSS3, CDH5, ZKSCAN1, CYTH1, ANKFY1, RMND1, MBNL1, PSMC3, SRP19, NCBP3, NUDT3, OBSL1, NEK11, SIGLECL1, C11orf24, GADD45B,
WIF1, FAAP20, STIMATE-MUSTN1, CFAP298-TCP10L, GLIS3, SRSF4, ITGB1BP1, PWWP2A, CHID1, TSSC4, RPS7, MBOAT4, CES2, CASP1, ACTR3, ZNF764, CYFIP1, DTWD1, NCOR2, RRP1B, DENND10, FBXO4, ABTB3, RPS2, GTF2B,
GNB4, GABRE, DHX32, LPCAT1, SIRT6, PLEKHG4, ZNF19, C3AR1, ACAA1, PSEN1, ENTPD4, NFE2L3, NMT2, TNRC6B, CCDC137, TOMM70, PRNP, CSNK2A1, ZMYM4, TXNRD1, IMP4, B9D2, BRPF3, NRN1, PIK3R1,
PSMD6, DDX46, TLK2, TCF24, CTDP1, ZFAND2A, FAM162A, C6orf163, RCOR1, IMPA1, G3BP1, MTBP, WDR12, FAM110A, SH3YL1, SDHC, CNDP1, CC2D2A, PURG, GOLGA5, GSDMD, CREM, BOLA3, NIPSNAP3A, TLE1,
CRADD, CNPY3, PFAS, RDH12, FBXO45, ZNF564, DTNA, SDHD, SRPK1, BIRC3, LIMD1, NAA15, GPN1, NOX5, SPTBN4, PPCDC, ITGB6, EMILIN2, RPL6, CCDC61, INA, SYNM, MIER2, DPYD, SMC1A,
MED26, BAIAP3, TRIOBP, RPL35A, RGL1, ADGRG3, NEK4, STAB1, SLC39A11, COG4, ARHGEF6, PLA2G1B, SCML4, CCNE1, SLC2A2, PPP4R2, ZNHIT1, SNX6, RAB6A, DDX23, LBHD1, DACH1, C6orf47, PMFBP1, IL7R,
AKAP8, HCFC1, TNFSF8, ZNF691, NEU4, GLIPR1, KRT15, KLHL9, CROT, PRR4, C10orf105, ABHD2, RRP12, LIN7C, NPM3, VAPA, MZF1, CLINT1, TIPARP, METTL15, ASNSD1, GPR107, RGCC, SOCS3, TSC22D4,
MVB12B, SCAF11, BANF1, LRG1, GLS, SLC1A2, PPME1, EMC3, NDUFV1, PDS5A, ZDHHC18, RAD17, FAM167A, PSME3, ZNF485, MTSS1, DPH3, GATD1, GANAB, RIPOR2, ALG8, CIPC, EVI2A, CRLS1, KTN1,
LRIG2, RAD51B, NAB2, MVK, RAPGEF1, STX3, BOD1L1, ZBTB39, MBOAT1, ZCRB1, CXCL3, KDM4D, GAL3ST4, APP, ARMH3, CCDC47, ARHGEF11, ZNF581, CRLF3, CYB561, PLSCR1, STK40, PHRF1, RALB, GNE,
INTS2, ARID4B, DDX3X, IER5, KPNB1, RPS26, KRABD4, IFT122, SMG8, CEP85, CALML4, OR4D9, PRUNE2, SIRPB2, DBI, ANKRD10, PRH1, FAAP24, USP9X, VEZF1, MRS2, SMIM24, ZFP41, LILRB5, AAMDC,
DCTPP1, FAT1, SIGLEC6, UQCRH, RAP2A, MAP1LC3B2, NLRP12, EPB41L3, POFUT1, NKAIN4, CEP72, TRIM47, B3GNT5, PRMT2, RTL10, DRC3, UBE2E1, ZDHHC13, MS4A2, CHD9, POLI, POPDC1, TRIM15, DDX56, PALS2,
FXYD2, THUMPD1, PPDPF, DIS3, ANKRD18B, ASCC1, TPK1, LYPLA1, RASSF8, S100A11, SRSF5, AGGF1, CACYBP, MCUB, CAMK2B, SLC20A1, MIA2, C3, PIGW, SHD, YEATS2, PPP2R2D, SLF1, DYRK2, RNPC3,
NOCT, TSC2, HOPX, TPI1, NREP, TMIGD1, SPINT1, SLC22A4, NCOA4, SPI1, GAMT, NDRG2, CNOT4, LINC02694, ALG1, HMGCL, MRPL55, FZD4, GPN2, RUSC1, DUSP6, SAMD3, ATP5PF, HBS1L, PPP2R3C,
BACH2, ARL6IP1, RND3, HOMER2, MRPS21, S100A4, HPS5, SPRY2, CYBRD1, RPN2, PHYKPL, SIPA1L2, ARSK, APOL4, AEBP2, NRDE2, PLIN4, NGRN, TTC5, FBRS, LRP10, ITPRIP, JMJD1C, DOCK1, TEX52,
MAP1LC3B, GTF2H4, TOX4, HGD, WDHD1, KYNU, ZNF404, NLRP2, CD93, PRR15, CRB1, TXNRD3, APBA2, ARAP2, LAMTOR5, COQ2, TMEM201, CNIH1, ANXA4, PSME2, USP30, ABHD11, ZMYM1, RPAP2, TONSL,
SP3, MSMO1, NFIL3, GPR176, MSMP, MIP, KAZN, FPGT, HARS2, CD83, MTIF2, DUSP19, STAM, EXOSC10, SEC11A, GOLGA3, NOP10, XTBD1, IFI16, COPS5, HRH2, SLC3A2, IL10RB, PACC1, TSPAN31,
DDX50, BOP1, NT5C3A, GRPEL2, TOLLIP, CYP27C1, CIC, TRIP12, NUMB, RABGGTA, FZD7, LARP1, KDM2B, MIGA1, SNX5, MED30, PRKACB, E2F2, FLT3LG, NUP107, NAGK, SCAP, TRIP4, GIPC1, MAP2K6,
NOC3L, UBA3, ESYT2, SPECC1, RNF13, IL10, NFXL1, ADPRS, DUSP10, ABTB1, NF1, DRG2, HNRNPH2, ARF3, IGLV6-57, ANAPC11, DSCC1, DOCK7, MAN1B1, RNH1, NCKIPSD, LONRF3, PELP1, SFT2D1, ACAD9,
YY1AP1, PLAU, RC3H1, AADAT, TOP2B, TNFRSF25, ZFTRAF1, CDC26, HIBCH, MARCHF2, KEAP1, CSF1R, MT-ND6, PITHD1, MRAS, LCN6, POLD4, P2RY2, CCDC6, DCBLD2, NTRK1, TEX264, LCLAT1, ELF2, KLF6,
SCD5, IK, GPR84, BMI1, PIBF1, TRPS1, MRPL40, CIRBP, KLHL20, GTF2I, LXN, AP4E1, VSIG2, ARID1B, LEPROT, NEDD1, FTO, AIDA, SRSF7, RNF40, B4GALT3, RAB7B, MICB, TMEM71, KRTAP16-1,
TAF1, SYTL3, PLEKHA5, TRNAU1AP, CNN2, TRIM22, NADK2, SCP2, TIMM10, MED29, TTC7B, ZNF548, UVSSA, PEX6, ELP2, MED13, CCND1, AMFR, SRBD1, ADAM8, TSPAN17, DENND3, KRT5, TM2D2, PACSIN2,
RPL37, ARHGAP30, VPS45, SCAF8, PCGF1, WDR13, CXCL2, MTHFD1, RFX1, NOSTRIN, SLC25A18, NAB1, CDK13, GTF2F2, BZW1, TTC28, ACAA2, COL1A2, CACNA2D1, NRP1, AGPS, C10orf143, CREG2, MSL2, CTH,
UBE2D4, RSPO3, TMEM219, XPO6, METTL23, DYNLT4, ATP13A3, PNO1, SLC2A4RG, SLC7A6OS, TFIP11, ACVR1C, POLK, COL27A1, RIDA, TMEM273, ELOVL7, SLC16A1, CD24, ZNF2, SLC25A46, PFKFB4, DHX37, EBNA1BP2, RNF123,
FBXO34, IL17RE, GLRX3, LIAS, SEMA4A, DNAAF2, RAB30, GART, CHCT1, ZNF385A, SLFN5, PDAP1, LMF2, DEFB1, PCMTD2, RSPH1, RNF215, ILF3, EXOC8, OAT, CTSW, SKIC8, IPCEF1, USF3, SS18,
MRM1, GEMIN5, EID2B, FAM163B, HSD17B11, CLNK, PEX12, EFCAB14, MAP7, ELOVL6, ONECUT2, YIPF7, KNL1, PRPSAP1, MIS18A, RBM42, TET3, AKNA, PRCP, DPEP2, AGT, NECTIN1, LIN37, FOXRED1, SKAP2,
GAS7, MDC1, DPM1, DUS2, ZNF780A, BCAS3, SNRNP27, PPIL6, POMGNT1, CMIP, LRRTM3, RCAN2, TUBA1A, MXI1, ANGPT1, EAF2, PDE5A, TRAPPC12, SYNJ2, TBATA, CDK1, PTPRH, FAM228B, WASHC3, FES
